Organism: Homo sapiens
Source: Harmonizome dataset HMDB Metabolites of Enzymes
Set type: metabolite
Association: protein-metabolite associations by manual literature curation
Measurement: association by literature curation

Genes (34):
CES1, APOE, LPL, CEL, LIPF, CD36, CPT1B, MOGAT1, MOGAT2, APOA1, DGAT2, APOA5, LIPC, APOA4, PNPLA3, P4HB, SLC27A1, CPT1A, DGAT1, LIPG, PNLIP, LIPA, LIPE, MTTP, MOGAT3,
APOC3, MGLL, PNLIPRP2, PNLIPRP1, CETP, PLB1, CPT2, APOB, PNPLA4

Gene set: TG(20:4(5Z,8Z,11Z,14Z)/20:2n6/22:5(7Z,10Z,13Z,16Z,19Z))
Link: http://www.hmdb.ca/metabolites/HMDB54207
